Organism: Rattus norvegicus
Source: miEAA, miRWalk GO mature

microRNAs (3):
rno-miR-16-5p, rno-miR-15b-5p, rno-miR-1-3p

microRNA set: GO0048873 homeostasis of number of cells within a tissue
